Organism: Macaca mulatta
Source: Gene Ontology annotations
Aspect: biological process
Evidence codes: IEA electronic annotation

Genes annotated directly: involved in, IEA (23):
COQ5, METTL14, METTL1, SUV39H1, TRMT10A, NNMT, CAMKMT, KMT5A, GAMT, TRMT10C, PNMT, SETDB1, INMT, SETD7, ICMT, HNMT, GNMT, TRMT10B, SUV39H2, RNMT, LOC703857, SMYD3, DOT1L

Further genes annotated to more specific terms (12):
A0A1D5QU76, ADI1, AHCY, AHCYL1, AHCYL2, APIP, ENOPH1, MAT1A, MAT2A, MAT2B, MRI1, MTAP

GO term: S-adenosylmethionine metabolic process
The chemical reactions and pathways involving S-adenosylmethionine, S-(5'-adenosyl)-L-methionine, an important intermediate in one-carbon metabolism.
Identifier: GO:0046500
Synonyms: S-adenosyl methionine metabolic process; S-adenosyl methionine metabolism; S-adenosylmethionine metabolism; SAM metabolic process
Parent terms: is a sulfur compound metabolic process
Child terms with annotated genes: S-adenosylmethionine biosynthetic process (3); L-methionine cycle (10)
